Gene list: PMC6052836 F1
Species: Homo sapiens
Database: Enrichr library PFOCR Pathways 2023
Study: PMC6052836
Set type: genes read from a pathway figure of a published paper
Resource: https://pfocr.wikipathways.org/

Genes (27):
IFI213 TLR3 TBK1 IFI205 MNDAL IFI211 IFI16 TRAF3 CGAS PTEN IRF7 TRAF6 IFI204 IFI208 IFI203 IRF3 MYD88 IFI214 IFI209 TLR9 IFI206 TLR8 IFI203-PS PIN1 TLR7
IFI207 AIM2
